Kinase: JAK2 (Janus kinase 2)
Organism: Homo sapiens
Source: KEA3, prePPI library
Content: binding partners predicted by PrePPI

Interacting proteins (3733):
A2M, AAAS, AACS, AAK1, AAMP, ABCA1, ABCA2, ABCC5, ABCF1, ABCG1, ABCG8, ABHD2, ABHD5, ABI1, ABI2, ABI3, ABL1, ABL2, ABR, ABRA, ABTB2, ACAP1, ACAP2, ACD, ACE2,
ACER2, ACER3, ACHE, ACIN1, ACP1, ACP5, ACSL4, ACSL5, ACTA1, ACTB, ACTC1, ACTL6A, ACTN1, ACTN4, ACTR2, ACTR3, ACVR1, ACVR1B, ACVR1C, ACVR2A, ACVR2B, ACVRL1, ADA, ADAM10, ADAM17,
ADAM22, ADAM9, ADAMDEC1, ADAMTS1, ADAP2, ADCY1, ADCY10, ADCY2, ADCY3, ADCY4, ADCY5, ADCY6, ADCY7, ADCY8, ADCY9, ADD1, ADGRB1, ADGRB3, ADGRE5, ADIPOQ, ADIPOR1, ADIPOR2, ADM, ADNP, ADORA1,
ADORA2A, ADORA2B, ADRA1A, ADRA1B, ADRA2A, ADRB1, ADRB2, ADRB3, AEBP2, AEN, AFAP1L2, AFP, AGAP1, AGAP11, AGAP3, AGAP4, AGAP5, AGAP6, AGAP7P, AGER, AGFG1, AGFG2, AGGF1, AGK, AGO2,
AGPAT1, AGPAT2, AGRP, AGT, AGTR1, AGTR2, AHCTF1, AHI1, AHSG, AIDA, AIFM1, AIMP1, AIP, AJUBA, AKAP1, AKAP10, AKAP13, AKAP17A, AKAP5, AKAP6, AKAP7, AKAP9, AKIRIN2, AKT1, AKT2,
AKT3, AKTIP, ALCAM, ALDOC, ALK, ALKBH8, ALOX5AP, ALPL, ALS2, ALX1, AMFR, AMH, AMHR2, AMIGO1, AMIGO2, AMIGO3, AMOT, AMPH, ANAPC10, ANAPC4, ANG, ANGPT1, ANGPT2, ANGPTL1, ANGPTL3,
ANGPTL4, ANK1, ANK3, ANKAR, ANKFY1, ANKIB1, ANKK1, ANKMY2, ANKRA2, ANKRD1, ANKRD10, ANKRD12, ANKRD13C, ANKRD17, ANKRD22, ANKRD26, ANKRD27, ANKRD28, ANKRD36, ANKRD36B, ANKRD36C, ANKRD37, ANKRD42, ANKRD44, ANKRD49,
ANKRD50, ANKRD54, ANKRD6, ANP32A, ANXA2, ANXA3, ANXA7, AOAH, AP1S2, AP2A1, AP2B1, AP2M1, AP3B1, AP3D1, AP3M1, AP3M2, AP3S1, AP4E1, AP5M1, APAF1, APBA1, APBB1, APC, APEX1, APOA1,
APOA4, APOA5, APOBEC1, APOBEC3G, APOC2, APOC3, APOE, APOH, APOL2, APOL3, APP, APPBP2, APPL1, APTX, AQP1, AR, ARAF, ARAP1, ARAP2, ARAP3, ARCN1, AREG, ARF4, ARFGAP1, ARFGAP3,
ARFGEF1, ARFIP1, ARG2, ARHGAP15, ARHGAP17, ARHGAP26, ARHGAP27, ARHGAP4, ARHGAP5, ARHGAP6, ARHGDIA, ARHGDIB, ARHGDIG, ARHGEF1, ARHGEF11, ARHGEF12, ARHGEF16, ARHGEF18, ARHGEF2, ARHGEF3, ARHGEF6, ARHGEF7, ARHGEF9, ARID1A, ARID1B,
ARID2, ARID4A, ARID4B, ARID5B, ARIH2, ARL6, ARL6IP1, ARL6IP5, ARNT, ARPP19, ARRB1, ARRB2, ARRDC3, ARX, ASAP1, ASAP2, ASB1, ASB2, ASB3, ASB7, ASB8, ASCL1, ASF1A, ASH1L, ASH2L,
ASNS, ASPH, ASPN, ASS1, ASTN1, ATF1, ATG10, ATG3, ATG4C, ATG5, ATG7, ATL1, ATM, ATMIN, ATP11B, ATP11C, ATP1A1, ATP1A2, ATP1B1, ATP1B3, ATP2A2, ATP2C1, ATP5F1B, ATP6V0E1, ATP7A,
ATR, ATRN, ATXN1, ATXN3, ATXN7, ATXN7L3, AURKA, AURKC, AVP, AVPR1B, AXIN1, AXIN2, AXL, AZI2, AZU1, B2M, B3GNT2, B4GALNT2, B4GALT1, BAG3, BAG4, BAG5, BAHD1, BAIAP2, BAIAP2L1,
BAIAP2L2, BAMBI, BANK1, BAP1, BARD1, BARHL1, BARHL2, BAX, BAZ1A, BAZ1B, BAZ2A, BBS2, BBS4, BBS7, BCAN, BCAP29, BCAP31, BCAR1, BCKDK, BCL10, BCL11A, BCL11B, BCL2, BCL2L1, BCL2L13,
BCL3, BCL6, BCLAF1, BCOR, BCORL1, BCR, BDKRB1, BDKRB2, BDNF, BECN1, BFAR, BID, BIRC2, BIRC3, BIRC6, BLK, BLNK, BLOC1S2, BLOC1S6, BLZF1, BMAL1, BMI1, BMP2, BMP2K, BMP4,
BMP7, BMPER, BMPR1A, BMPR1B, BMPR2, BMX, BNIP3L, BOC, BOK, BORA, BPGM, BPTF, BRAF, BRAP, BRCA1, BRCA2, BRCC3, BRD1, BRD4, BRD8, BRPF1, BRPF3, BRSK2, BSG, BTG1,
BTG3, BTK, BTLA, BTRC, BUB1B, C18orf32, C1QA, C1QB, C1QC, C1QTNF2, C1R, C1RL, C1S, C2, C2CD3, C2CD5, C3, C3AR1, C4BPA, C4orf33, C5, C5AR1, C6, C9orf72, CABIN1,
CACNA1A, CACNA1C, CACNB3, CACNB4, CAD, CADM1, CALCA, CALCOCO1, CALCOCO2, CALCR, CALCRL, CALD1, CALR, CAMK1, CAMK1D, CAMK2A, CAMK2B, CAMK2D, CAMK2G, CAMK4, CAMKK1, CAMKK2, CAMKV, CAMTA2, CAND1,
CANT1, CANX, CAP1, CAPG, CAPN1, CAPN10, CAPNS1, CAPZA1, CAPZA2, CARD11, CARD8, CARD9, CARTPT, CASK, CASP1, CASP10, CASP3, CASP6, CASP8, CASP8AP2, CASP9, CAT, CAV1, CAV3, CBFA2T3,
CBL, CBLB, CBLC, CBLL1, CBX3, CBX4, CBX7, CC2D1A, CC2D2A, CCDC186, CCDC47, CCDC80, CCDC88A, CCK, CCKAR, CCKBR, CCL1, CCL11, CCL13, CCL15, CCL18, CCL19, CCL2, CCL20, CCL21,
CCL23, CCL24, CCL25, CCL26, CCL3, CCL3L1, CCL4, CCL4L1, CCL5, CCL7, CCL8, CCM2, CCN1, CCNA1, CCNA2, CCNB1, CCNB2, CCND1, CCND2, CCND3, CCNE1, CCNE2, CCNG1, CCNG2, CCNK,
CCNT1, CCNT2, CCNY, CCR1, CCR10, CCR2, CCR3, CCR4, CCR5, CCR6, CCR7, CCR8, CCR9, CD14, CD163, CD164, CD180, CD19, CD1D, CD2, CD209, CD226, CD247, CD27, CD274,
CD276, CD28, CD2AP, CD300A, CD33, CD36, CD38, CD3D, CD3E, CD3G, CD4, CD40, CD40LG, CD44, CD47, CD48, CD5, CD55, CD58, CD6, CD63, CD7, CD74, CD79A, CD80,
CD81, CD83, CD84, CD86, CD8A, CD8B, CD9, CD93, CD96, CDC14A, CDC14B, CDC16, CDC23, CDC25A, CDC25B, CDC25C, CDC27, CDC37, CDC42, CDC42BPA, CDC42BPB, CDC42BPG, CDC7, CDC73, CDH1,
CDH10, CDH11, CDH12, CDH13, CDH15, CDH17, CDH18, CDH19, CDH2, CDH20, CDH26, CDH4, CDH6, CDH8, CDH9, CDHR1, CDHR2, CDHR3, CDIP1, CDK1, CDK10, CDK12, CDK13, CDK14, CDK16,
CDK17, CDK18, CDK2, CDK4, CDK5, CDK5R1, CDK5R2, CDK5RAP3, CDK6, CDK7, CDK8, CDK9, CDKL1, CDKL3, CDKL5, CDKN1A, CDKN1B, CDKN2A, CDKN2AIP, CDKN2B, CDKN2C, CDKN2D, CDKN3, CDX2, CEACAM1,
CEBPA, CEBPB, CELF2, CELSR1, CELSR2, CELSR3, CENPC, CEP120, CEP350, CEP43, CEP57, CERT1, CFB, CFH, CFI, CFL1, CFLAR, CFTR, CGRRF1, CHD1, CHD4, CHD7, CHD9, CHEK1, CHEK2,
CHERP, CHIA, CHM, CHMP2B, CHMP5, CHRFAM7A, CHRM1, CHRM2, CHRM5, CHRNA10, CHRNA4, CHRNA6, CHRNA7, CHRNA9, CHRNB2, CHRNB4, CHST3, CHUK, CIDEA, CIDEB, CIDEC, CIITA, CILK1, CILP, CISH,
CIT, CITED1, CITED2, CKS1B, CLCF1, CLEC4A, CLEC4M, CLEC7A, CLIC2, CLIC4, CLIC5, CLK1, CLK2, CLK3, CLK4, CLN3, CLN5, CLN8, CLNK, CLNS1A, CLPTM1, CLSTN1, CLSTN2, CLSTN3, CLTC,
CMA1, CNKSR1, CNKSR3, CNN1, CNOT8, CNR1, CNR2, CNST, CNTF, CNTFR, CNTN2, CNTN4, COG2, COG3, COG5, COG7, COL14A1, COL18A1, COL1A1, COL4A3, COL8A2, COLEC12, COMMD7, COPA, COPB1,
COPG2, COQ7, CP, CPEB4, CPLX3, CPS1, CPT1A, CRADD, CRBN, CREB1, CREB3, CREBBP, CREBZF, CREM, CRH, CRIPTO, CRK, CRKL, CRLF2, CRLF3, CRNN, CRTAM, CRYAA, CRYAB, CSE1L,
CSF1, CSF1R, CSF2, CSF2RB, CSF3, CSF3R, CSK, CSNK1A1, CSNK1D, CSNK1E, CSNK1G1, CSNK1G2, CSNK1G3, CSNK2A1, CSNK2A2, CSNK2A3, CSNK2B, CSRNP1, CSRP3, CST3, CSTA, CSTB, CTBP1, CTCF, CTCFL,
CTDP1, CTDSP1, CTDSPL2, CTLA4, CTNNA1, CTNNA2, CTNNB1, CTNNBIP1, CTNND1, CTR9, CTSB, CTSH, CTTNBP2NL, CUL1, CUL2, CUL3, CUL4A, CUL4B, CUL5, CUTC, CUZD1, CWF19L2, CX3CL1, CX3CR1, CXADR,
CXCL1, CXCL10, CXCL11, CXCL12, CXCL13, CXCL16, CXCL2, CXCL3, CXCL8, CXCL9, CXCR2, CXCR3, CXCR4, CXXC1, CYB5R4, CYBB, CYCS, CYFIP1, CYGB, CYLD, CYP1A1, CYP26A1, CYP26B1, CYP27B1, CYP2J2,
CYP7B1, CYSLTR1, CYTH1, CYTH3, CYTIP, CYTL1, DAB1, DAB2, DAG1, DAP3, DAPK1, DAPK2, DAPK3, DAPP1, DAXX, DAZ1, DAZL, DBH, DBN1, DBNL, DCBLD1, DCBLD2, DCDC2, DCLK1, DCLK2,
DCLK3, DCLRE1C, DCN, DCSTAMP, DCX, DDAH2, DDIT3, DDR1, DDR2, DDX19B, DDX3X, DDX42, DDX5, DDX54, DEDD, DEDD2, DENND4A, DENND5A, DEPTOR, DERL1, DFFA, DGAT1, DGCR8, DGKA, DGKB,
DGKD, DGKG, DGKH, DGKI, DGKK, DGKQ, DGKZ, DHCR24, DHRS9, DHX9, DIABLO, DICER1, DIPK1A, DIPK2A, DISP1, DKK3, DLC1, DLG1, DLG3, DLL1, DLL3, DLX1, DLX5, DMAP1, DMD,
DMPK, DNAAF10, DNAJA1, DNAJA2, DNAJA3, DNAJB6, DNAJC1, DNAJC19, DNAJC5, DNASE2, DNER, DNMBP, DNMT1, DOC2A, DOC2B, DOCK11, DOCK2, DOCK7, DOK1, DOK2, DOK4, DOK5, DPF2, DPH3, DPP4,
DPYSL2, DRAM2, DRD1, DRD2, DRD3, DRD5, DSC2, DSCAM, DSCAML1, DSG2, DSG3, DSG4, DTX3L, DUOX1, DUOX2, DUSP1, DUSP10, DUSP11, DUSP14, DUSP16, DUSP18, DUSP19, DUSP2, DUSP22, DUSP28,
DUSP3, DUSP4, DUSP5, DUSP6, DUSP7, DUSP8, DUSP9, DVL1, DVL2, DVL3, DYNC2LI1, DYRK1A, DYRK2, DYRK3, DYRK4, DZIP1, E2F3, E2F7, EBI3, ECM2, ECSIT, ECT2, EDA, EDA2R, EDEM3,
EDIL3, EDN1, EDN2, EDN3, EDNRA, EDNRB, EEA1, EED, EEF1D, EEF1E1, EEF2K, EFCAB7, EFNA1, EFNA2, EFNA5, EFNB1, EFNB3, EFS, EGF, EGFL7, EGFR, EGLN1, EGLN2, EGR1, EGR2,
EHMT1, EHMT2, EIF2AK1, EIF2AK2, EIF2AK3, EIF2AK4, EIF2B2, EIF2D, EIF2S1, EIF4A1, EIF4B, EIF4E3, EIF4EBP1, EIF4EBP2, ELANE, ELAVL1, ELF1, ELF2, ELF4, ELK3, ELP2, EMB, EMD, EMILIN1, EMP3,
EMSY, EMX2, ENDOG, ENG, ENPP1, ENPP2, EOMES, EP300, EP400, EPAS1, EPB41, EPB41L4A, EPB41L5, EPB42, EPC1, EPC2, EPHA1, EPHA10, EPHA2, EPHA3, EPHA4, EPHA5, EPHA6, EPHA7, EPHA8,
EPHB1, EPHB2, EPHB3, EPHB4, EPHB6, EPM2A, EPO, EPOR, EPS15, EPS8, ERAP1, ERBB2, ERBB3, ERBB4, ERBIN, ERC1, ERCC6, ERCC8, EREG, ERG, ERN1, ERN2, ERP29, ERP44, ERRFI1,
ESAM, ESR1, ESR2, ESRRA, ETFDH, ETNK1, ETS1, ETV5, EXOC1, EXOC2, EXOC3L1, EXOC5, EXOC6, EXOC6B, EXOC8, EXPH5, EXT1, EXT2, EYA1, EYA2, EYA3, EYA4, EZH1, EZH2, EZR,
F11R, F12, F2, F2R, F2RL1, F2RL3, F3, F5, F7, F8, FABP1, FABP4, FADS1, FAF1, FAM3B, FAM3D, FAP, FARP1, FARP2, FAS, FASLG, FAT3, FAT4, FBLIM1, FBLN5,
FBXL5, FBXO4, FBXO6, FBXW7, FCER1A, FCHO2, FCHSD2, FCMR, FEM1A, FEM1B, FEM1C, FER, FERMT1, FERMT2, FERMT3, FES, FEZ2, FFAR1, FFAR4, FGD2, FGD4, FGD5, FGD6, FGF1, FGF10,
FGF14, FGF2, FGF5, FGF7, FGF9, FGFR1, FGFR1OP2, FGFR2, FGFR3, FGFR4, FGFRL1, FGR, FHL2, FICD, FKBP10, FKBP11, FKBP15, FKBP1A, FKBP1B, FKBP4, FKBP9, FLI1, FLNA, FLRT2, FLT1,
FLT3, FLT4, FLVCR1, FN1, FNDC3A, FNTA, FOS, FOXA1, FOXC1, FOXF1, FOXH1, FOXO1, FOXO3, FOXO4, FOXS1, FPR1, FPR2, FREM2, FRK, FRMD3, FRMD4A, FRMD4B, FRMD5, FRMD7, FRMD8,
FRS2, FRS3, FST, FSTL1, FSTL3, FTH1, FTL, FURIN, FUT8, FXN, FXYD1, FXYD5, FYB1, FYN, FYRD1, FYTTD1, FZD4, G3BP1, G3BP2, G6PD, GAB1, GAB2, GAB3, GABARAP, GABARAPL2,
GABBR1, GABPA, GABPB1, GABPB2, GADD45A, GADD45B, GADD45G, GAK, GAL, GALNT1, GALR2, GAPT, GAPVD1, GAS7, GATA2, GATA3, GATA4, GATM, GBX2, GCC2, GCG, GCGR, GCH1, GCHFR, GCK,
GCKR, GCLC, GCLM, GDF10, GDF11, GDF6, GDI2, GDNF, GFI1B, GGA1, GGA2, GGH, GH1, GHR, GHRH, GHRHR, GHSR, GIMAP5, GIN1, GIP, GIPR, GIT1, GIT2, GJA1, GJC3,
GJD2, GLA, GLE1, GLI2, GLI3, GLMN, GLP1R, GLRA1, GLRX, GLRX3, GLUD1, GM2A, GMIP, GNA11, GNA13, GNA14, GNA15, GNAI1, GNAI2, GNAI3, GNAL, GNAO1, GNAQ, GNAS, GNAZ,
GNB1, GNB2, GNB3, GNB4, GNG10, GNG11, GNG12, GNG2, GNG3, GNG4, GNG5, GNG7, GNPAT, GOPC, GOSR2, GP6, GPAA1, GPAM, GPIHBP1, GPR119, GPR12, GPR139, GPR183, GPR34, GPR55,
GPR6, GPR65, GPR68, GPR83, GPX1, GPX2, GPX3, GPX4, GPX7, GRAP, GRAP2, GRB10, GRB14, GRB2, GRB7, GREM1, GRIN1, GRIN2B, GRIN3A, GRIP1, GRK1, GRK2, GRK3, GRK4, GRK5,
GRK6, GRM1, GRM4, GRM5, GRN, GRPEL1, GRPEL2, GSK3A, GSK3B, GSKIP, GSN, GTF2A2, GTF2H1, GTF2I, GTPBP4, GUCY2D, H2AC25, H2BC11, H2BC17, H2BC21, H2BC3, H3-4, H3C13, HACD3, HACE1,
HAT1, HBEGF, HCAR1, HCAR2, HCAR3, HCK, HCLS1, HCRTR2, HDAC1, HDAC2, HDAC3, HDAC4, HDAC5, HDAC6, HDAC7, HDAC8, HDAC9, HECTD1, HERC5, HERPUD1, HERPUD2, HES1, HES5, HES7, HEXB,
HEXIM1, HFE, HGF, HGS, HHEX, HIF1A, HINFP, HIP1, HIPK1, HIPK2, HIPK3, HIPK4, HLA-DOA, HLCS, HLX, HMG20A, HMGB1, HMGB2, HMGXB4, HMOX1, HNF1A, HNF1B, HNF4A, HNRNPA1, HNRNPA2B1,
HOMER1, HOMER3, HOOK3, HOXA1, HOXA2, HOXA3, HOXA5, HOXA7, HOXB2, HOXB6, HOXB7, HOXC10, HOXC11, HOXD10, HOXD3, HP, HP1BP3, HPS1, HPX, HR, HRAS, HRC, HRG, HRH1, HRH3,
HSD17B11, HSD17B12, HSF1, HSH2D, HSP90AA1, HSP90AA2P, HSP90AB1, HSP90B1, HSPA4, HSPA5, HSPA8, HSPA9, HSPB7, HSPD1, HTR2A, HTR2B, HTR2C, HTRA2, HTT, HUWE1, HYCC2, IBTK, ICAM1, ICAM2, ICAM4,
ICMT, ICOSLG, ID1, ID2, ID3, IDE, IDO1, IFI16, IFI6, IFIH1, IFNAR1, IFNAR2, IFNB1, IFNG, IFNGR1, IFNGR2, IFNK, IFNL1, IFNLR1, IFT25, IFT57, IGBP1, IGF1, IGF1R, IGF2,
IGF2R, IGFBP1, IGFBP2, IGFBP3, IGFBP4, IGFBP5, IGFBP6, IGFBP7, IGSF10, IGSF11, IGSF6, IKBKB, IKBKE, IKBKG, IKZF1, IKZF2, IKZF3, IL10, IL10RA, IL10RB, IL12A, IL12B, IL12RB1, IL12RB2, IL13,
IL13RA1, IL15, IL16, IL17A, IL17F, IL18, IL18RAP, IL1A, IL1B, IL1R1, IL1RAP, IL1RAPL1, IL1RN, IL2, IL20, IL20RB, IL21, IL21R, IL22, IL22RA2, IL23R, IL26, IL27RA, IL2RA, IL2RB,
IL2RG, IL3, IL31RA, IL33R, IL3RA, IL4, IL4R, IL5, IL5RA, IL6, IL6R, IL6ST, IL7, IL7R, ILDR2, ILF3, ILK, IMPACT, ING3, ING4, ING5, INHA, INHBA, INHBB, INPP5D,
INPPL1, INS, INSR, INSRR, IPCEF1, IPO11, IPO5, IPO7, IPO8, IQGAP1, IRAK1, IRAK2, IRAK3, IRAK4, IREB2, IRF1, IRF2, IRF4, IRF6, IRF8, IRF9, IRS1, IRS2, IRX5, ISG15,
ISLR2, ITCH, ITGA1, ITGA11, ITGA2, ITGA4, ITGA5, ITGA6, ITGAL, ITGAM, ITGB1, ITGB1BP1, ITGB2, ITGB3, ITGB4, ITGBL1, ITK, ITLN1, ITM2B, ITM2C, ITPR1, ITPR3, ITSN1, ITSN2, JADE1,
JADE2, JAG1, JAK1, JAK2, JAK3, JAM2, JAML, JARID2, JMJD1C, JMJD6, JMY, JPH1, JPH2, JPH4, JUN, JUNB, JUP, KALRN, KAT14, KAT2A, KAT2B, KAT5, KAT6A, KAT6B, KAT7,
KATNA1, KCNA5, KCNE1, KCNE2, KCNE5, KCNG2, KCNH2, KCNIP2, KCNIP3, KCNJ11, KCNJ12, KCNK3, KCNN4, KCNQ1, KDELR1, KDELR2, KDM1A, KDM1B, KDM2A, KDM3A, KDM4A, KDM4B, KDM4C, KDM5A, KDM6A,
KDM6B, KDM7A, KDR, KHDRBS1, KIDINS220, KIF5B, KIFAP3, KIFBP, KIN, KISS1R, KIT, KITLG, KLF1, KLF10, KLF11, KLF12, KLF13, KLF2, KLF4, KLF5, KLF6, KLF9, KLHL2, KLHL6, KLK6,
KLK8, KLKB1, KLRG1, KLRK1, KMT2A, KMT2C, KMT2D, KMT2E, KMT5B, KNG1, KPNA1, KPNA2, KPNA4, KPNA5, KPNA6, KPNB1, KRAS, KRCC1, KRIT1, KSR1, L1CAM, L3MBTL1, L3MBTL2, L3MBTL3, L3MBTL4,
LAG3, LAMA2, LAMA4, LAMB1, LAMB2, LANCL2, LARP4, LARP4B, LAT, LAT2, LATS1, LATS2, LAX1, LBP, LCK, LCN2, LCP1, LCP2, LDB1, LDLRAP1, LEF1, LEMD3, LEP, LEPR, LGALS1,
LGALS12, LGALS9, LGI1, LGMN, LHCGR, LHX1, LHX4, LIF, LIFR, LIG4, LIMA1, LIMK1, LIMK2, LIN7A, LIN7C, LIPA, LITAF, LMCD1, LMNA, LMO2, LMTK1, LMTK2, LMTK3, LMX1A, LONP2,
LPAR1, LPAR2, LPAR3, LPP, LRP1, LRP8, LRPAP1, LRPPRC, LRRC17, LRRC4C, LRRK1, LRRK2, LSG1, LTA, LTB, LTB4R, LTBP2, LTBP4, LTBR, LTC4S, LTK, LXN, LY6D, LY6E, LY75,
LY86, LY96, LYN, LYST, LYZ, M6PR, MACROH2A1, MADD, MAEA, MAFB, MAGT1, MAK, MALT1, MAMDC2, MAP1B, MAP2K1, MAP2K2, MAP2K3, MAP2K4, MAP2K5, MAP2K6, MAP2K7, MAP3K1, MAP3K10, MAP3K11,
MAP3K12, MAP3K13, MAP3K14, MAP3K2, MAP3K20, MAP3K21, MAP3K3, MAP3K4, MAP3K5, MAP3K6, MAP3K7, MAP3K8, MAP3K9, MAP4K1, MAP4K2, MAP4K3, MAP4K4, MAP4K5, MAPK1, MAPK10, MAPK11, MAPK12, MAPK14, MAPK15, MAPK3,
MAPK4, MAPK6, MAPK7, MAPK8, MAPK8IP1, MAPK8IP2, MAPK8IP3, MAPK9, MAPKAPK2, MAPKAPK3, MAPKAPK5, MAPKBP1, MAPRE1, MARK2, MARK3, MAS1, MASP1, MAST1, MAST2, MAST3, MAST4, MASTL, MATK, MATR3, MAVS,
MAX, MB, MBD4, MBD5, MBIP, MBNL1, MBP, MBTD1, MBTPS1, MC3R, MC4R, MCC, MCF2L, MCL1, MCM3AP, MDK, MDM2, MDM4, MEAF6, MECOM, MED1, MED12, MED13, MED14, MED17,
MED24, MED4, MEFV, MELK, MEN1, MEOX2, MERTK, MESD, MESP2, MEST, MET, MEX3B, MFAP3, MFGE8, MFN1, MGAT2, MIA3, MIB1, MIB2, MICA, MICB, MICU1, MID1, MIER1, MIF,
MINDY3, MINK1, MINPP1, MITD1, MITF, MKNK1, MKNK2, MLH1, MLKL, MLPH, MLX, MMP12, MMP14, MMP9, MMS19, MNAT1, MOB1B, MOCS3, MOG, MOK, MORC3, MORF4L1, MORF4L2, MOS, MPHOSPH8,
MPL, MPO, MPP1, MPZL1, MPZL2, MPZL3, MRE11, MRPL45, MS4A1, MSH2, MSH3, MSH6, MSN, MSR1, MST1R, MSTN, MT-ND1, MTA2, MTCH1, MTDH, MTF1, MTHFR, MTM1, MTMR1, MTMR10,
MTMR12, MTMR14, MTMR2, MTMR3, MTMR6, MTMR9, MTOR, MTPN, MTSS1, MTSS2, MTX2, MTX3, MUL1, MUSK, MX1, MYBBP1A, MYBPH, MYC, MYCBP2, MYD88, MYH6, MYH9, MYL2, MYLIP, MYLK2,
MYLK3, MYLK4, MYNN, MYO1E, MYO3A, MYOD1, MYOF, MYRF, MYRIP, MYSM1, N4BP1, NAA16, NAB1, NAB2, NABP1, NACC2, NAMPT, NAP1L1, NAP1L3, NAPA, NAPG, NASP, NAV1, NBN, NBR1,
NCAM2, NCAN, NCBP1, NCBP2, NCEH1, NCF1, NCF1B, NCF2, NCF4, NCK1, NCK2, NCKIPSD, NCOA1, NCOA2, NCOA3, NCOA4, NCOA6, NCOR1, NCR1, NCR3, NCSTN, NDEL1, NDFIP1, NDFIP2, NDNF,
NDRG1, NDUFA12, NDUFS4, NECAP2, NECTIN1, NECTIN2, NECTIN3, NEDD1, NEDD4, NEDD4L, NEDD9, NEFL, NEGR1, NEK1, NEK10, NEK11, NEK2, NEK3, NEK4, NEK6, NEK7, NEK9, NET1, NEUROD1, NEXN,
NF1, NF2, NFAM1, NFAT5, NFATC2, NFATC2IP, NFATC3, NFE2, NFE2L1, NFE2L2, NFKB1, NFKB2, NFKBIA, NFKBIB, NFKBID, NFKBIE, NFKBIL1, NFKBIZ, NFX1, NFYC, NGF, NGFR, NHERF1, NIBAN1, NIM1K,
NINJ1, NINJ2, NIPBL, NIPSNAP3B, NISCH, NKTR, NKX2-3, NKX2-5, NKX3-1, NKX6-1, NLK, NLRC3, NLRC4, NLRP1, NLRP12, NLRP2, NLRP3, NMBR, NME1, NME2, NME5, NME7, NMI, NMNAT1, NMNAT3,
NMU, NMUR1, NMUR2, NOD1, NOD2, NODAL, NOG, NOP58, NOS1, NOS2, NOS3, NOTCH1, NOTCH2, NOTCH3, NOTCH4, NOX5, NPC1, NPC2, NPHP1, NPHS1, NPM1, NPR1, NPR3, NPTN, NPY,
NPY1R, NPY2R, NPY5R, NQO1, NR0B1, NR0B2, NR1H2, NR1H3, NR2C2, NR2F2, NR3C1, NR4A2, NR4A3, NR5A1, NRAS, NRBP1, NRBP2, NRCAM, NRDC, NREP, NRG1, NRIP1, NRL, NRP1, NRP2,
NSD1, NSD2, NSD3, NSF, NT5E, NTF3, NTM, NTN1, NTNG1, NTNG2, NTRK1, NTRK2, NTRK3, NTSR2, NUAK1, NUAK2, NUB1, NUDCD1, NUDCD2, NUDT12, NUDT4, NUMB, NUMBL, NUP107, NUP133,
NUP160, NUP205, NUP42, NUP58, NUP62, NUP98, NXF3, NXF5, NXT1, OCRL, OFD1, OGA, OLR1, ONECUT1, OPA1, OPHN1, OPRD1, OPRL1, OPRM1, OPTN, OR1D2, OS9, OSBPL8, OSM, OSMR,
OSR2, OSTF1, OSTM1, OTOR, OTUD7B, OVOL1, OXR1, OXSR1, OXT, OXTR, P2RX4, P2RX7, P2RY1, P2RY12, P2RY2, P2RY4, P2RY6, P4HA1, P4HA2, PABPN1, PACSIN3, PAFAH1B1, PAG1, PAK1, PAK2,
PAK3, PAK4, PAK5, PAK6, PALMD, PALS1, PANX1, PARD3, PARD6B, PARG, PARP1, PARP9, PASK, PATL1, PATZ1, PAX5, PAX7, PBRM1, PBX1, PCBP2, PCDH1, PCDH10, PCDH11Y, PCDH12, PCDH15,
PCDH17, PCDH18, PCDH19, PCDH20, PCDH7, PCDH8, PCDH9, PCDHA5, PCDHA9, PCDHB10, PCDHB12, PCDHB13, PCDHB14, PCDHB15, PCDHB16, PCDHB4, PCDHB5, PCDHB6, PCDHB7, PCDHB8, PCDHB9, PCDHGA1, PCDHGA10, PCDHGA11, PCDHGA12,
PCDHGA3, PCDHGA4, PCDHGA8, PCDHGA9, PCDHGB5, PCDHGB6, PCDHGB7, PCDHGC3, PCDHGC4, PCDHGC5, PCGF2, PCK1, PCLO, PCM1, PCNA, PCSK1, PCSK5, PCSK6, PCSK9, PDCD10, PDCD1LG2, PDCD4, PDCD5, PDCD6, PDCD6IP,
PDE3B, PDE4C, PDE5A, PDE8B, PDGFA, PDGFB, PDGFC, PDGFD, PDGFRA, PDGFRB, PDIA3, PDIK1L, PDK1, PDK3, PDK4, PDLIM1, PDLIM5, PDLIM7, PDP1, PDPK1, PDPK2P, PDS5B, PDX1, PEAK1, PEBP1,
PECAM1, PELI1, PEX1, PEX13, PEX14, PEX19, PEX2, PEX3, PEX5, PEX7, PF4, PFAS, PFKFB1, PFKFB2, PFKM, PGF, PGGT1B, PGR, PHAX, PHB2, PHF20L1, PHF21A, PHIP, PHKG2, PHLDA3,
PHPT1, PIAS1, PIAS2, PICALM, PIGT, PIGU, PIK3C2A, PIK3CA, PIK3CB, PIK3CG, PIK3R1, PIK3R2, PIK3R3, PIKFYVE, PILRB, PIM1, PIM2, PIM3, PIN1, PINK1, PJA2, PKD1, PKD1L1, PKD2, PKDCC,
PKIA, PKIG, PKM, PKMYT1, PKN1, PKN2, PKNOX1, PLA2G10, PLA2G1B, PLA2G2A, PLA2G4A, PLA2G7, PLAA, PLAAT4, PLAGL1, PLAGL2, PLAT, PLAU, PLAUR, PLCB2, PLCE1, PLCG1, PLCG2, PLD1, PLD2,
PLEK, PLEKHA1, PLEKHA2, PLEKHA7, PLEKHF1, PLEKHF2, PLEKHG2, PLEKHG5, PLEKHO1, PLG, PLK1, PLK2, PLK3, PLK4, PLN, PLP2, PLPP1, PLPP3, PLPPR4, PLS3, PLSCR1, PLSCR4, PLXNA3, PLXNB1, PLXNB2,
PLXNC1, PMCH, PMEPA1, PML, PMP22, PNCK, POC1B, PODN, PODXL, POGLUT3, POLA2, POLDIP3, POLR3B, POLR3C, POLR3F, POLR3G, POM121, POMK, POPDC1, POT1, POU3F1, POU5F1, PPARA, PPARD, PPARG,
PPARGC1A, PPARGC1B, PPAT, PPEF1, PPEF2, PPFIA1, PPFIA2, PPFIA3, PPFIBP1, PPIA, PPM1A, PPM1B, PPM1D, PPM1G, PPM1K, PPM1M, PPP1CA, PPP1CB, PPP1CC, PPP1R12A, PPP1R12B, PPP1R13B, PPP1R15B, PPP1R2, PPP1R2B,
PPP1R2C, PPP1R2P1, PPP2CA, PPP2CB, PPP2R1A, PPP2R1B, PPP2R2A, PPP2R3A, PPP2R5A, PPP2R5C, PPP3CA, PPP3CC, PPP5C, PPP6C, PPP6R1, PPP6R3, PPT1, PRAM1, PRAME, PRDM16, PRDM2, PRDM5, PRDM6, PRDX1, PRDX2,
PRDX3, PREX1, PRICKLE1, PRKAA1, PRKAA2, PRKAB1, PRKAB2, PRKACA, PRKACB, PRKACG, PRKAG1, PRKAG2, PRKAR1A, PRKAR1B, PRKAR2A, PRKAR2B, PRKCA, PRKCB, PRKCD, PRKCE, PRKCG, PRKCH, PRKCI, PRKCQ, PRKCZ,
PRKD1, PRKD2, PRKD3, PRKDC, PRKG1, PRKG2, PRKRA, PRKX, PRL, PRLR, PRMT5, PRMT6, PRNP, PRODH, PROX1, PRP4K, PRRX1, PRSS2, PRSS3, PSEN1, PSEN2, PSKH1, PSKH2, PSMA1, PSMA2,
PSMA3, PSMA4, PSMB4, PSMB5, PSMB8, PSMD1, PSMD10, PSMD11, PSMD12, PSMD4, PSMD5, PSMD6, PSMD7, PSMD9, PSME1, PSME2, PSME3, PTAFR, PTEN, PTF1A, PTGER2, PTGER3, PTGER4, PTGES, PTGES3,
PTGS2, PTK2, PTK2B, PTK6, PTK7, PTP4A1, PTP4A2, PTPA, PTPDC1, PTPMT1, PTPN1, PTPN11, PTPN12, PTPN13, PTPN14, PTPN18, PTPN2, PTPN20, PTPN21, PTPN22, PTPN23, PTPN3, PTPN4, PTPN5, PTPN6,
PTPN7, PTPN9, PTPRA, PTPRB, PTPRC, PTPRD, PTPRE, PTPRF, PTPRG, PTPRH, PTPRJ, PTPRK, PTPRM, PTPRN, PTPRN2, PTPRO, PTPRQ, PTPRR, PTPRS, PTPRT, PTPRU, PTPRZ1, PTRHD1, PTX3, PVR,
PWWP3A, PXDN, PXDNL, PXK, PXN, PYCARD, PYDC1, QKI, R3HCC1L, RAB11A, RAB11FIP1, RAB11FIP2, RAB12, RAB14, RAB18, RAB1A, RAB21, RAB27A, RAB31, RAB32, RAB3GAP1, RAB3GAP2, RAB5A, RAB8B, RABEP1,
RABGAP1, RABGAP1L, RABL3, RAC1, RAD21, RAD23B, RAD50, RAE1, RAF1, RAI14, RALB, RALBP1, RALGAPA1, RALGAPA2, RALGAPB, RAN, RANBP2, RAPGEF2, RAPGEF4, RAPGEF6, RARA, RARG, RARRES1, RASA1, RASA2,
RASEF, RASGRP3, RASGRP4, RASSF1, RASSF9, RB1, RB1CC1, RBBP4, RBBP5, RBBP7, RBCK1, RBFOX2, RBL1, RBL2, RBM14, RBM15, RBM18, RBM19, RBM22, RBM34, RBM5, RBMX, RBP4, RBPJ, RBPMS,
RBSN, RC3H1, RCAN1, RCHY1, RCN1, RCOR1, RDH10, RDX, REL, RELA, RELB, RELN, REN, REPS1, REPS2, RERE, RERG, REST, RET, RFFL, RFX3, RFX6, RFXANK, RGS1, RGS2,
RGS3, RGS9, RHEBL1, RHOA, RHOJ, RHOQ, RHOXF1, RICTOR, RIGI, RIMS1, RIMS2, RIMS3, RIN2, RIOK2, RIOK3, RIPK1, RIPK2, RIPK3, RIPK4, RNASEL, RND1, RND3, RNF10, RNF111, RNF128,
RNF135, RNF139, RNF14, RNF145, RNF168, RNF180, RNF19A, RNF2, RNF20, RNF25, RNF31, RNF38, RNF4, RNF41, RNF6, RNF7, RNF8, RNGTT, ROBO1, ROBO4, ROCK1, ROCK2, ROR1, ROR2, RORA,
ROS1, RPA1, RPE65, RPGRIP1, RPGRIP1L, RPH3A, RPH3AL, RPL23, RPS17, RPS19, RPS24, RPS27L, RPS3, RPS3A, RPS6, RPS6KA1, RPS6KA2, RPS6KA3, RPS6KA4, RPS6KA5, RPS6KB1, RPS6KB2, RPS6KC1, RPS6KL1, RRAS2,
RRM2B, RSF1, RSRC1, RTF1, RTN4, RTN4RL1, RTN4RL2, RTP4, RUFY3, RUNX1, RUNX3, RUVBL1, RXFP3, RXRA, RXRG, RYK, RYR2, S100A1, S100A11, S100A13, S100A14, S100A2, S100A4, S100A6, S100A7,
S100A8, S1PR1, S1PR2, S1PR3, S1PR4, SACM1L, SAMD4A, SAMD9, SAMD9L, SAMHD1, SAMSN1, SAR1B, SART1, SATB1, SATB2, SBF2, SBK1, SBK2, SBNO2, SCAI, SCAMP5, SCAP, SCARA5, SCARF1, SCFD1,
SCFD2, SCG2, SCG5, SCIN, SCLT1, SCN2A, SCN5A, SCO1, SCPEP1, SCRIB, SCYL1, SCYL2, SCYL3, SDCBP, SEC13, SEC22B, SEC23A, SEC23IP, SEC24A, SEC24B, SEC61A1, SEC61B, SEC62, SECTM1, SELE,
SELENOK, SELL, SELP, SEMA3A, SEMA3C, SEMA3F, SEMA4C, SEMA4D, SEMA5A, SEMA6A, SENP1, SENP2, SENP7, SEPTIN2, SERINC1, SERPINB9, SERPINE1, SERPINE2, SERPING1, SESN1, SESTD1, SET, SETD2, SETDB1, SETDB2,
SFN, SFRP1, SFRP2, SFTPD, SFXN1, SGIP1, SGK1, SGK2, SGK3, SGMS1, SGPL1, SGSM3, SH2B1, SH2B2, SH2B3, SH2D1A, SH2D3A, SH2D3C, SH2D5, SH3BP5, SH3D19, SH3GLB1, SH3KBP1, SH3PXD2B, SH3RF1,
SHB, SHC1, SHC3, SHH, SHISA5, SHOC2, SHPRH, SIAH1, SIGIRR, SIGLEC1, SIK1, SIK2, SIK3, SIN3A, SIPA1, SIPA1L1, SIRPA, SIRPG, SIRT1, SIT1, SIVA1, SIX1, SIX4, SKAP1, SKAP2,
SKI, SKIL, SKP2, SLA, SLA2, SLAMF1, SLAMF7, SLC11A1, SLC11A2, SLC15A1, SLC15A2, SLC15A3, SLC15A4, SLC15A5, SLC1A3, SLC24A3, SLC25A24, SLC25A36, SLC26A4, SLC2A1, SLC2A8, SLC30A1, SLC30A4, SLC30A5, SLC30A7,
SLC30A8, SLC30A9, SLC40A1, SLC44A2, SLC46A2, SLC67A1, SLC67A2, SLC71A1, SLC71A2, SLC8A1, SLC9A6, SLC9A8, SLC9A9, SLIT1, SLIT2, SLIT3, SLITRK2, SLITRK3, SLITRK4, SLITRK5, SLITRK6, SLK, SMAD1, SMAD2, SMAD3,
SMAD4, SMAD5, SMAD6, SMAD7, SMAP1, SMAP2, SMARCA2, SMARCA4, SMARCA5, SMARCAD1, SMARCAL1, SMARCB1, SMARCC1, SMARCC2, SMARCE1, SMC3, SMC5, SMCHD1, SMG1, SMG5, SMG6, SMG7, SMG8, SMNDC1, SMO,
SMPD3, SMURF1, SMYD3, SNAI2, SNAP91, SNAPIN, SNCA, SNCAIP, SNIP1, SNRK, SNUPN, SNX1, SNX10, SNX13, SNX14, SNX15, SNX16, SNX17, SNX19, SNX2, SNX20, SNX24, SNX27, SNX4, SNX6,
SOCS1, SOCS2, SOCS3, SOCS4, SOCS5, SOCS6, SOCS7, SOD2, SON, SORBS1, SORBS3, SORT1, SOS1, SOS2, SOX15, SOX18, SOX2, SOX30, SOX6, SOX7, SOX8, SOX9, SP1, SP100, SP140,
SP3, SP4, SPAG9, SPART, SPEG, SPG21, SPHK1, SPI1, SPIB, SPINK5, SPN, SPOCK3, SPON2, SPOP, SPP1, SPPL3, SPR, SPRED1, SPRED2, SPRED3, SPTA1, SPTBN1, SQSTM1, SRA1, SRC,
SRF, SRGN, SRI, SRMS, SRP14, SRP19, SRP54, SRP72, SRP9, SRPK1, SRPK2, SRPRA, SRPX2, SRSF10, SS18, SS18L1, SSBP1, SSH1, SSH2, SSH3, SSR1, SSR3, SSTR2, SSTR5, STAM,
STAM2, STAMBP, STAP1, STAP2, STAR, STAT1, STAT2, STAT3, STAT4, STAT5A, STAT5B, STAT6, STAU1, STIM1, STIM2, STK11, STK17A, STK17B, STK24, STK25, STK26, STK3, STK31, STK32A, STK32B,
STK32C, STK33, STK35, STK36, STK38, STK38L, STK39, STK4, STK40, STMN3, STON1, STON2, STRADA, STRADB, STRN, STRN3, STS, STT3B, STUB1, STX11, STX12, STX16, STX18, STX1A, STX2,
STX3, STX4, STX5, STX6, STX7, STXBP3, STXBP4, STXBP5, STYK1, STYX, STYXL1, SUFU, SUMO1, SUMO2, SUN1, SUN2, SUPT16H, SUPT6H, SUPT7L, SUZ12, SWAP70, SYDE1, SYDE2, SYK, SYNE1,
SYNJ1, SYNJ2, SYNRG, SYT1, SYT4, SYT7, SYT9, SYTL1, SYTL2, SYTL3, SYTL4, SYTL5, TAB2, TACR1, TACR3, TADA1, TADA2A, TADA3, TAF1, TAF3, TAF5, TAF5L, TAF6, TAF6L, TAF7,
TAF8, TAF9, TAFAZZIN, TAL1, TAMM41, TANC1, TANK, TAOK1, TAOK2, TAOK3, TAP1, TAP2, TAPBP, TARBP2, TAX1BP1, TBC1D1, TBC1D10A, TBC1D15, TBC1D19, TBC1D23, TBC1D2B, TBC1D31, TBC1D32, TBC1D5, TBCE,
TBCK, TBK1, TBL1XR1, TBR1, TBX18, TBX20, TBX21, TBX3, TBX5, TBX6, TBXT, TCAP, TCEA1, TCF21, TCF7L1, TCF7L2, TDRD3, TDRD7, TEC, TEK, TERF1, TERF2, TES, TESK2, TEX14,
TFAP4, TFCP2L1, TFEC, TFG, TFPI, TGFB1, TGFB1I1, TGFB2, TGFB3, TGFBI, TGFBR1, TGFBR2, TGFBR3, TGM2, TGS1, TH, THAP12, THBD, THBS1, THBS4, THOC1, THOC2, THOC3, THRA, THRAP3,
THTPA, TIA1, TIAM1, TIAM2, TICAM1, TIE1, TIFA, TIGIT, TIMM44, TIMM9, TIMP1, TIMP2, TIMP3, TIMP4, TINF2, TIPARP, TIPRL, TIRAP, TJP2, TLK1, TLK2, TLN1, TLR1, TLR2, TLR3,
TLR4, TLR5, TLR6, TLR7, TLR8, TLR9, TLX2, TM4SF4, TMEM101, TMEM161A, TMEM168, TMEM67, TMEM9B, TMOD2, TMX1, TMX4, TNF, TNFAIP1, TNFAIP3, TNFAIP6, TNFAIP8, TNFRSF10A, TNFRSF10B, TNFRSF11A, TNFRSF11B,
TNFRSF14, TNFRSF19, TNFRSF1A, TNFRSF1B, TNFRSF21, TNFRSF8, TNFSF10, TNFSF11, TNFSF13, TNFSF13B, TNFSF14, TNFSF15, TNFSF4, TNFSF8, TNIK, TNK1, TNK2, TNKS, TNKS2, TNN, TNNC1, TNNI1, TNNI3, TNNI3K, TNPO1,
TNR, TNRC6A, TNRC6B, TNS2, TNS3, TOB1, TOB2, TOLLIP, TOM1L1, TOM1L2, TOMM20, TOMM34, TOMM70, TONSL, TOP2B, TOPORS, TOR1A, TOR1B, TP53, TP53BP2, TP53I3, TP63, TP73, TPBG, TPM1,
TPM3, TPM4, TPO, TPR, TPST1, TPST2, TPT1, TPTE2, TRADD, TRAF1, TRAF2, TRAF3, TRAF3IP2, TRAF4, TRAF5, TRAF6, TRAFD1, TRAM1, TRAP1, TRAPPC8, TRAT1, TREML1, TREML2, TRERF1, TRH,
TRIB1, TRIB2, TRIB3, TRIM10, TRIM13, TRIM15, TRIM16, TRIM21, TRIM22, TRIM24, TRIM25, TRIM28, TRIM35, TRIM38, TRIM68, TRIO, TRIP6, TRNT1, TRPA1, TRPC1, TRPC6, TRPM7, TRPS1, TRPV4, TRRAP,
TSC1, TSC2, TSG101, TSHR, TSPAN6, TSPAN8, TSPO, TSPYL1, TSPYL2, TSPYL6, TSSK4, TSSK6, TTBK2, TTC14, TTC8, TTF1, TTK, TTL, TTLL1, TTLL3, TTN, TUB, TUBB, TUBB4B, TUSC3,
TUT4, TWF1, TWSG1, TXK, TXN, TXN2, TXNDC17, TXNIP, TXNRD1, TYK2, UACA, UBA2, UBA3, UBA6, UBASH3B, UBC, UBD, UBE2A, UBE2B, UBE2D1, UBE2D3, UBE2E2, UBE2F, UBE2J1, UBE2K,
UBE2L3, UBE2N, UBE2Q2, UBE2QL1, UBE2R2, UBE2S, UBE2V1, UBE2V2, UBE2W, UBE3A, UBFD1, UBN1, UBP1, UBQLN1, UBR5, UBTD2, UBXN2A, UCHL1, UCN, UCN3, UCP2, UHMK1, UIMC1, ULK1, ULK2,
ULK3, ULK4, UMOD, UNC13A, UNC13B, UNC13C, UNC13D, UNC5A, UNC5B, UNC5C, UNC93B1, UPF2, UQCRFS1, UQCRFS1P1, UROS, USF1, USF2, USO1, USP1, USP14, USP16, USP21, USP22, USP28, USP3,
USP33, USP4, USP46, USP47, USP48, USP5, USP6NL, USP7, USP9X, UTRN, UTS2R, UVRAG, VAMP7, VAPA, VASH1, VASP, VAV1, VAV2, VAV3, VCAM1, VCAN, VCL, VCP, VCPIP1, VDR,
VEGFA, VEGFB, VEGFC, VHL, VIM, VIPAS39, VKORC1, VLDLR, VNN1, VPS13B, VPS26A, VPS26C, VPS37A, VPS41, VPS4B, VPS50, VPS54, VRK1, VRK2, VRK3, VSIG4, VTA1, VTI1A, VTI1B, VTN,
VWC2, WARS1, WAS, WASF2, WASHC4, WASL, WBP2NL, WDR11, WDR44, WDR5, WDR82, WDTC1, WEE1, WFS1, WHRN, WLS, WNK1, WNT16, WNT3, WNT3A, WNT5A, WRN, WT1, WWC1, WWP2,
WWTR1, XCL1, XCL2, XCR1, XIAP, XPA, XPO1, XPO4, XPO6, XPO7, XPOT, XRCC2, XRCC4, XRCC5, XRCC6, XYLT1, YBX2, YBX3, YEATS4, YES1, YOD1, YWHAB, YWHAE, YWHAG, YWHAH,
YWHAQ, YWHAZ, ZAP70, ZBTB16, ZC3H15, ZC3H3, ZC3H7A, ZC3H8, ZDHHC13, ZDHHC17, ZEB1, ZEB2, ZFAND5, ZFP36, ZFYVE16, ZFYVE28, ZFYVE9, ZMAT3, ZMIZ1, ZNF106, ZNF148, ZNF160, ZNF189, ZNF24, ZNF260,
ZNF287, ZNF384, ZNF443, ZNF462, ZNF518A, ZNF675, ZRANB1, ZW10
